# Formation of TC-NER Pre-Incision Complex

Organism: Rattus norvegicus
Source: Reactome, Enrichment Map gene sets
Note: members projected from human orthologs

Genes (47):
AC109542.1, Aqr, Ccnh, Cdk7, Cops2, Cops3, Cops4, Cops5, Cops6, Cops7a, Cops7b, Cops8, Cul4a, Cul4b, Ddb1, Ercc2, Ercc3, Ercc6, Gps1, Gtf2h1, Gtf2h2, Gtf2h3, Gtf2h5, Isy1, LOC120098305,
Mnat1, Polr2a, Polr2b, Polr2c, Polr2d, Polr2e, Polr2f, Polr2g, Polr2i, Polr2j, Prpf19, Rbx1, Rps27a, Tcea1, Ubb, Ubbl1, Ubc, Usp7, Uvssa, Xab2, Xpa, Zfp830

Identifier: R-RNO-6781823.1
